# IMP salvage

Organism: Sus scrofa
Source: Gene Ontology annotations
Aspect: biological process
Evidence codes: IBA biological aspect of ancestor; IEA electronic annotation

Any process which produces inosine monophosphate from derivatives of it, without de novo synthesis.

Genes annotated directly (1):
- HPRT1 (hypoxanthine phosphoribosyltransferase 1): involved in, IBA; IEA

Genes annotated directly: involved in, IEA (4):
AMPD1 AMPD2 AMPD3 APRT

Identifier: GO:0032264
Parent terms: is a IMP biosynthetic process; is a purine ribonucleotide salvage
